# Deafness autosomal recessive 55

Organism: Homo sapiens
Source: Enrichr library Rare Diseases AutoRIF ARCHS4 Predictions
Set type: genes associated with a disease
Resource: https://amp.pharm.mssm.edu/geneshot/

Genes (200):
ABCA12, AC008072.1, ACTN1, ADGRF4, AFAP1L2, AHNAK2, AJAP1, AKR1B15, AL023806.1, ALOXE3, ALS2CL, AMOTL1, ANXA8, ANXA8L1, AOPEP, APP, ARHGEF12, ARHGEF17, ARHGEF37, ARHGEF4, ASAP2, BMPR2, BNC1, C1orf116, C22orf23,
CA12, CALHM5, CCDC9B, CDC42BPB, CDH13, CDH3, CERS3, CFAP69, CHST3, CLCA2, CLMN, CNOT12, COL16A1, COL17A1, COL4A3, COL4A4, COL7A1, COL8A2, CPAMD8, CRIM1, CSRP1, CTNNA1, CTNND1, CWH43, DAAM2,
DAB2IP, DENND2B, DMKN, DOCK1, DSC3, DSG3, DSP, DST, DUOXA1, EGLN3, ERVW-1, FAT2, FBLIM1, FBXO15, FERMT1, FGF10, FGFBP1, FKBP9, FLNB, FRMD3, GJB5, GJB6, GLIS1, GNAT1, GPC1,
GPR87, GRHL3, HR, HTN1, IFFO2, IGFL4, IL1RAP, IMPG1, INF2, INTU, IRF6, ITGA3, ITGAV, ITGB6, IVL, JUP, KCTD11, KIAA1217, KIAA1671, KIF13A, KIF1C, KIFC3, KLK5, KRT14, KRT16,
KRT17, KRT5, KRT6A, KRT6B, LAD1, LAMA3, LAMB1, LAMB2, LAMB3, LAMC2, LCNL1, LIMA1, LMX1B, LYPD3, MAP3K6, MAP4, MAPKBP1, MFAP3L, MGARP, MICAL2, MICAL3, MITF, MYO1B, MYOC, MYORG,
NDNF, NDRG1, NDST1, NECTIN1, NR1D1, OLFML1, P4HA2, PALLD, PARVA, PCARE, PERP, PFKP, PHLDB1, PKP1, PKP3, PLA2G4F, PLCD3, PLCH2, PLEKHG5, PNLIPRP3, PPFIBP1, PPL, PPP1R13L, PTGDS, PTGFRN,
PTHLH, PTPN14, PTPRK, PTPRM, RAB11FIP5, RAPGEF3, RP11-453N18.1, RP11-726G1.1, SAMD4A, SASH1, SDC1, SERINC2, SERPINB5, SFN, SH3PXD2A, SH3TC2, SHC4, SLC12A4, SLC20A2, SLC4A11, SLC4A4, SLC9A1, SLC9D1, SMTN, SPARC,
SPATA6L, SPTBN1, ST6GALNAC2, TANC1, TIGD1, TINAGL1, TJP1, TMEM114, TMEM40, TMEM63B, TNS4, TOM1L2, TP63, TPRXL, TRIM29, TSPAN9, USP32P3, VPS13D, WDFY3, WTIP, YAP1, ZBTB47, ZHX3, ZNF185, ZNF471
